Organism: Homo sapiens
Source: miEAA, miRTarBase mature

microRNAs (3):
hsa-miR-760, hsa-let-7e-5p, hsa-miR-99a-5p

microRNA set: ND3
